Organism: Homo sapiens
Source: DGIdb

Targets (4):
- AVPR1A (arginine vasopressin receptor 1A): inhibitor; GuideToPharmacology
- AVPR1B (arginine vasopressin receptor 1B): inhibitor; GuideToPharmacology
- AVPR2 (arginine vasopressin receptor 2): inhibitor; GuideToPharmacology
- OXTR (oxytocin receptor): inhibitor; GuideToPharmacology

Compound: D(CH2)5[TYR(ME)2,THR4,PHE(3I,4N3)-NH29]OVT
